Phenotype: increased T cell apoptosis
Species: Mus musculus
Database: Mouse Genome Informatics, Mammalian Phenotype annotations of single-gene genotypes
Description: increase in the number of T cells undergoing programmed cell death
Identifier: MP:0006413
Synonyms: increased T lymphocyte apoptosis; increased T-cell apoptosis; increased T-lymphocyte apoptosis
Parent terms: is a increased apoptosis; is a abnormal T cell apoptosis
Child terms with annotated genes: increased thymocyte apoptosis (27)

Genes whose perturbation gives this phenotype (31):
- Bcl2 (B cell leukemia/lymphoma 2): Bcl2<tm1Sjk>/Bcl2<tm1Sjk> PMID:8402909; Bcl2<tm1Dlo>/Bcl2<tm1Dlo> PMID:11709185
- Cd27 (CD27 antigen): Cd27<tm1Jbo>/Cd27<tm1Jbo> PMID:23547099
- Cd28 (CD28 antigen): Cd28<tm1Mak>/Cd28<tm1Mak> PMID:19398586
- Cd38 (CD38 antigen): Cd38<tm1Lnd>/Cd38<tm1Lnd> PMID:16585549
- Cd3e (CD3 antigen, epsilon polypeptide): Cd3e<m1Btlr>/Cd3e<m1Btlr>
- Cd3g (CD3 antigen, gamma polypeptide): Cd3g<tm1.1Cage>/Cd3g<tm1.1Cage> PMID:19801521
- Cdk6 (cyclin dependent kinase 6): Cdk6<tm3.1Phin>/Cdk6<tm3.1Phin> PMID:21508411
- Chi3l1 (chitinase 3 like 1): Chi3l1<tm1Eli>/Chi3l1<tm1Eli> PMID:19414556
- Colgalt2 (collagen beta(1-O)galactosyltransferase 2): Colgalt2<tm1.1Hwei>/Colgalt2<tm1.1Hwei> PMID:30355948
- Copg1 (coatomer protein complex, subunit gamma 1): Copg1<em1Geha>/Copg1<em1Geha> PMID:33529166
- Coro1a (coronin, actin binding protein 1A): Coro1a<ptcd>/Coro1a<ptcd> PMID:18836449; Coro1a<tm1Achn>/Coro1a<tm1Achn> PMID:18836449
- Dck (deoxycytidine kinase): Dck<memi>/Dck<memi> PMID:22407915
- Dhx58 (DExH-box helicase 58): Dhx58<tm1Itl>/Dhx58<tm1Itl> PMID:22841161
- Dusp5 (dual specificity phosphatase 5): Dusp5<tm1a(KOMP)Wtsi>/Dusp5<tm1a(KOMP)Wtsi> PMID:27936095; Dusp5<tm1d(KOMP)Wtsi>/Dusp5<tm1d(KOMP)Wtsi> PMID:27936095
- Fcmr (Fc fragment of IgM receptor): Fcmr<tm1.2Khl>/Fcmr<tm1.2Khl> PMID:21613257
- Foxp3 (forkhead box P3): Foxp3<tm3Tch>/Foxp3<+> PMID:17273171
- Lect2 (leukocyte cell-derived chemotaxin 2): Lect2<tm1Ymg>/Lect2<tm1Ymg> PMID:15210819
- Lig4 (ligase IV, DNA, ATP-dependent): Lig4<tm2.1Fwa>/Lig4<tm2.1Fwa> PMID:20133615
- Mertk (MER proto-oncogene tyrosine kinase): Mertk<tm1Gkm>/Mertk<tm1Gkm> PMID:19251650
- Nfkbia (nuclear factor of kappa light polypeptide gene enhancer in B cells inhibitor, alpha): Nfkbia<tm1.1Pjc>/Nfkbia<tm1.1Pjc> PMID:20696914
- Notch1 (notch 1): Notch1<tm2Pst>/Notch1<tm2Pst> PMID:18227520
- Parl (presenilin associated, rhomboid-like): Parl<tm1.1Bdes>/Parl<tm1.1Bdes> PMID:16839884
- Pknox1 (Pbx/knotted 1 homeobox): Pknox1<Gt(OST71835)Lex>/Pknox1<Gt(OST71835)Lex> PMID:16314502
- Prkcq (protein kinase C, theta): Prkcq<tm1Litt>/Prkcq<tm1Litt> PMID:18842300
- Ptprc (protein tyrosine phosphatase receptor type C): Ptprc<tm1Mak>/Ptprc<tm1Mak> PMID:9725213
- Rorc (RAR-related orphan receptor gamma): Rorc<tm1Amj>/Rorc<tm1Amj> PMID:10963675
- Rpl22 (ribosomal protein L22): Rpl22<Gt(GST000137)Lex>/Rpl22<Gt(GST000137)Lex> PMID:17555992
- Slfn2 (schlafen 2): Slfn2<m1Btlr>/Slfn2<m1Btlr> PMID:20190759
- Stk4 (serine/threonine kinase 4): Stk4<Gt(AJ0315)Wtsi>/Stk4<Gt(AJ0315)Wtsi> PMID:19073936
- Tnfrsf18 (tumor necrosis factor receptor superfamily, member 18): Tnfrsf18<tm1Ppp>/Tnfrsf18<tm1Ppp> PMID:12070049
- Tpp2 (tripeptidyl peptidase II): Tpp2<tm1.1Gnie>/Tpp2<tm1.1Gnie> PMID:18362329

Further genes annotated to more specific terms (26):
- Trp53 (transformation related protein 53)
- Ing1 (inhibitor of growth family, member 1)
- Traf2 (TNF receptor-associated factor 2)
- Nhej1 (non-homologous end joining factor 1)
- Tle4 (transducin-like enhancer of split 4)
- Stub1 (STIP1 homology and U-Box containing protein 1)
- Cops6 (COP9 signalosome subunit 6)
- Twsg1 (twisted gastrulation BMP signaling modulator 1)
- Runx1 (runt related transcription factor 1)
- Pole3 (polymerase (DNA directed), epsilon 3 (p17 subunit))
- Trp73 (transformation related protein 73)
- St14 (suppression of tumorigenicity 14 (colon carcinoma))
- Rnf8 (ring finger protein 8)
- Usp4 (ubiquitin specific peptidase 4)
- Birc6 (baculoviral IAP repeat-containing 6)
- Braf (B-Raf proto-oncogene, serine/threonine kinase)
- Il15ra (interleukin 15 receptor, alpha chain)
- Pnp (purine-nucleoside phosphorylase)
- Stat3 (signal transducer and activator of transcription 3)
- Bcl11b (B cell leukemia/lymphoma 11B)
- Dnmt3b (DNA methyltransferase 3B)
- Rap1gds1 (RAP1, GTP-GDP dissociation stimulator 1)
- Rps27l (ribosomal protein S27-like)
- Lrrc8a (leucine rich repeat containing 8A VRAC subunit A)
- Ripk1 (receptor (TNFRSF)-interacting serine-threonine kinase 1)
- Faim (Fas apoptotic inhibitory molecule)
